Gene set: A253
Species: Homo sapiens
Database: Harmonizome dataset GDSC Cell Line Gene Expression Profiles
Set type: cell line
Association: gene-cell line associations by differential expression of gene across cell lines
Measurement: gene expression by microarray

High expression (165):
TRAF6, FBXO3, EIF3M, TRIM44, NAT10, CASP5, RCN1, CAPRIN1, ELP4, COMMD9, PRRG4, HIPK3, DNAJC24, CNOT7, EXOSC7, ALOX12, PDZD2, RIOK3, IRX4, LGALS7, ALOXE3, FAT2, APIP, ABTB2, FKBP9,
SLC25A28, NSMAF, FJX1, PDHX, FGF21, SUSD6, LAMP3, ATP6V1H, ARL4D, UBE2L6, QSER1, MNAT1, TARS1, NFE2L1, ALOX12B, PRPS2, BLVRB, PLSCR1, INHBE, SCLY, EIF2AK2, S1PR5, DHRS7B, METTL4, CRKL,
GJB5, ECM2, MARK3, CCN6, RNF167, FZD6, BSG, ZNF117, RDH11, SAMD9, GNAL, TCEA1, SLC13A3, EIF5, WARS1, RSAD2, MADCAM1, PADI3, PRMT8, SOX15, IL36G, LRRFIP2, ENOX2, SPATA7, COX7B,
NUBP1, TRPV5, SLC4A1AP, CAMP, LCN2, DHRS7, SEL1L, UBE2L3, SLC52A1, MPPED1, PSMA6, IFI27, COG5, PAMR1, HERC6, ARG2, PRSS21, DUOX2, AQP3, ERCC4, STOM, NR2E1, GON4L, ACAP2, PIGH,
JOSD1, FZD10, RETSAT, TPBG, RFPL3, COPB1, NPC1, KLK8, TXNIP, GOLPH3, PRSS22, KCNG1, RC3H2, SLC50A1, ASNS, MAPK1, IFIT3, UBE2G1, NFE2L2, IRF9, NMI, PSAT1, SAA1, LITAF, HSPA2,
PSEN1, DSG3, ABCA12, ASS1, SOD2, LY6D, ABCC5, RTP4, NKX3-1, ACTR10, TCF20, MRPL13, JAK2, DNAJA1, SIAH2, BDKRB1, BCL2L13, UST, MTUS1, PIWIL2, SLC6A9, IFT38, H1-0, VPS13B, CAT,
MYO1B, SLC2A9, MN1, RNF113A, XBP1, ZDHHC11, IFIH1, ZBTB43, REEP4, UBAP1, CPM, TSC22D3, DRC9, EIF2S1, PSMC6

Low expression (313):
H2AC6, EXTL2, CDH10, SEZ6L, ZNF211, H4C3, H1-2, MLEC, HAO1, DNASE1L3, ZNF573, SULT2B1, MRAS, NDST3, ARHGEF10, RBM28, CUTA, ZNF329, REG1B, ZNF571, HSD17B11, FPGS, USP29, HSD3B2, ALG8,
ANAPC5, ZNF432, GPR12, ZKSCAN7, NR1H4, CXCL5, ABL2, PFAS, GHRH, POMGNT1, AASS, LRP4, RPS27L, OR52A1, NTRK3, SNRPA, SSR2, SDAD1, CLN8, RAPGEF4, HLF, TSPO2, SATL1, ZNF592, SNX4,
IPCEF1, ABHD17A, TP53BP1, ADGRB3, SLC25A42, RNF115, C2CD5, SV2C, CPB2, ETV4, CYB5A, ZSCAN2, SLC6A12, RASA3, ZNF83, FBXO31, RBM3, TNFRSF13B, FBXO38, RAB35, LMCD1, MXD3, AFM, PMCH, TSPAN6,
SETMAR, ACIN1, ZNF419, MCRS1, ZNF91, SARS2, GALR2, SLC25A6, TFAM, ELK1, NME1, HNRNPA1, SRPK3, SLC17A2, KCNAB3, CHRD, CHRNA1, POFUT2, AGXT, LY86, PTBP2, ATP6V0A4, ANKRD40, YARS2, MINDY1,
CBX8, PROM1, CAPN10, NDUFA9, ZNF136, VARS1, ANKRD2, TBR1, GAPDH, ZNF266, DDX10, PHTF1, MMP24, TRIM15, PRMT7, ZNF665, EFHC2, SRSF2, DVL1, MPZ, HRH2, MRPL9, RBMX, USP19, VPS33B,
MYOZ2, TCP11, OR2H2, PAK1IP1, ISL1, MGMT, NDUFB11, APEX1, PRO2964, FGFR1, USF2, RNFT2, USH2A, KHDRBS1, NDOR1, RGS1, MTNR1B, E2F4, U2AF2, CALM3, PHC2, EYA3, S1PR2, ATF2, TM7SF3,
TBX2, FCGR3B, TOMM70, TRAPPC9, ACAT1, PCLO, RAB11FIP3, QDPR, ALDOB, NAP1L1, NUDT3, GNAT2, ZNF423, OBP2A, RPL10A, A2M, GTPBP6, PLEKHB1, ANKRD7, ZNF587, DGKI, TCF25, PPME1, MCF2L2, SRM,
HYAL4, GMPPB, MRPS35, MDM4, SCAMP2, LGALS14, FANCA, ZNF10, DPEP2, CAMK1, GNAT1, SFPQ, TP53I3, CFAP45, IL12A, IGKC, GZMH, APBB3, MAP3K3, WDR13, ZNF443, SLC17A4, CALR, CD36, RPS3,
CDH9, CCNE1, ARPP21, SNRNP27, NUP153, PCOTH, GCG, MPHOSPH9, COQ8A, IFT122, LOC644450, NEK4, KCNA10, LOC155060, ALG12, TXNL4A, PARK7, RPLP0, CERS2, H3C12, MATR3, PRP4K, SREK1, SNUPN, CAPZB,
HBQ1, OTC, GNG3, SH3BGRL, TMEM39B, ACLY, ZNF14, SERPINF2, PHKG1, TGOLN2, HSD17B10, PLCE1, PXDN, ZNF551, USP9X, TERF2, PHB2, GPX3, STX2, BAG6, ARMC6, THAP12, DES, IVD, MXD4,
SLC19A3, GIMAP5, ZNF85, RDH8, BPESC1, CIAO2B, ZNF44, TAS2R8, RHBG, SYP, SLC9A3, STAG1, SLC17A1, APOOL, HCFC2, WBP11, UBAP2L, FSCN2, GC, ADH5, PCYT1B, ATXN3L, ADAMTSL2, SDS, AZU1,
GPR6, RBBP4, SMAD5-AS1, SETD4, APOBEC2, SNRNP70, KLHL41, TM4SF5, CFHR2, SEMA6A, S100G, ZNF112, TAOK1, NXPE3, FRMPD1, ODC1, NHERF2, NUTF2, TSPOAP1, FTO, ZNF764, FHL5, ATP8B3, EHMT2, HAAO,
VKORC1, OPRL1, ZNF124, HFE, TENT2, CTBP1, URB2, HNRNPDL, OSGEP, LRP3, ZDHHC17, SEMG1, CYP11A1
